microRNA set: double-stranded DNA 3'-5' DNA exonuclease activity (GO:0008311)
Species: Homo sapiens
Database: miEAA, GO Annotations indirect mature

microRNAs (80):
hsa-miR-302d-3p, hsa-miR-6805-5p, hsa-miR-1245a, hsa-miR-2909, hsa-miR-7151-3p, hsa-miR-27a-3p, hsa-miR-520b-3p, hsa-miR-520d-3p, hsa-miR-640, hsa-miR-302e, hsa-miR-186-3p, hsa-miR-27a-5p, hsa-miR-6846-5p, hsa-miR-3681-3p, hsa-miR-1293, hsa-miR-935, hsa-miR-548ah-5p, hsa-miR-3155b, hsa-miR-6782-5p, hsa-miR-6734-5p, hsa-miR-185-5p, hsa-miR-3973, hsa-miR-4731-5p, hsa-miR-17-5p, hsa-miR-520a-3p,
hsa-miR-216a-3p, hsa-miR-6834-5p, hsa-miR-6840-3p, hsa-miR-99a-5p, hsa-miR-1197, hsa-miR-484, hsa-miR-6789-5p, hsa-miR-520h, hsa-miR-520c-3p, hsa-miR-150-5p, hsa-miR-6738-5p, hsa-miR-4483, hsa-miR-6848-5p, hsa-miR-6824-5p, hsa-miR-27b-3p, hsa-miR-6890-3p, hsa-miR-5589-5p, hsa-miR-3155a, hsa-miR-100-5p, hsa-miR-6764-5p, hsa-miR-520e-3p, hsa-miR-8079, hsa-miR-597-5p, hsa-miR-302c-3p, hsa-miR-1915-3p,
hsa-miR-373-3p, hsa-miR-619-5p, hsa-miR-124-3p, hsa-miR-5194, hsa-miR-3609, hsa-miR-6506-5p, hsa-miR-6787-3p, hsa-miR-520g-3p, hsa-miR-372-3p, hsa-miR-4726-3p, hsa-miR-8062, hsa-miR-128-3p, hsa-miR-3184-5p, hsa-miR-302a-3p, hsa-miR-331-5p, hsa-miR-302b-3p, hsa-miR-512-3p, hsa-miR-7977, hsa-miR-1914-3p, hsa-miR-4438, hsa-miR-4678, hsa-miR-5089-5p, hsa-miR-6778-3p, hsa-miR-4278, hsa-miR-6504-3p,
hsa-miR-1226-5p, hsa-miR-423-5p, hsa-miR-4651, hsa-miR-135a-3p, hsa-miR-608
